Organism: Homo sapiens
Source: TISSUES (Jensen lab), knowledge channel; confidence from 1 to 5
Aspect: BrendaTissueOBO

Genes annotated directly: confidence 4, UniProtKB-RC (32):
EXO1, COL28A1, UBE2I, H3C6, H3C7, AKAP3, IZUMO4, ATP1B1, H3C1, ESX1, OR7A5, SPATA6, H3C10, DNAI1, H3C2, AKAP4, H3C12, H3C3, ODF1, PRM2, SPACA3, WARS1, UBE2D2, HOXD1, CD46,
CCIN, XPA, OR7A10, H3C4, DEFB123, H3C8, H3C11

Term: germ cell
1. A gamete (as an egg or sperm cell) or one of its antecedent cells. 2. A mature male or female germ cell usually possessing a haploid chromosome set and capable of initiating formation of a new diploid individual by fusion with a gamete of the opposite sex.
Identifier: BTO:0000535
Parent terms: part of reproductive system
Child terms with annotated genes: oocyte (3); spermatocyte (1); spermatozoon (25)
